# BL8409 (ASAP1)

Organism: Homo sapiens
Source: Harmonizome dataset NURSA Protein Complexes
Set type: protein complex
Association: protein-protein complex associations by identification of protein in complex recovered using IP-MS
Measurement: protein complex by immuno-precipitation followed by mass spectrometry

Genes (102):
ABAT ACTG2 ASAP1 B3GLCT BAZ1A BICC1 CAD CAMSAP2 CAPZA1 CAPZA2 CAPZB CCT2 CCT3 CCT8 CD2AP CD2BP2 CLTCL1 CSNK2A2 DCD DDB1 DDX5 DHX8 DIAPH3 DNAH14 DSG1
EEF1A1 EEF1A2 EEF1G EIF3C ELAVL3 EPM2A FAM218A FHL3 FRMPD4 GAR1 GRAMD2B HNRNPU HSP90AA1 HSP90AB1 HSPA1A HSPA1B HSPA2 HSPA5 HSPA6 HSPA8 HSPB1 JAKMIP2 KDM1A KLC3 LGALS16
LMNA LOC100130283 LOC100289143 LRRC1 LYZ MDC1 NDRG1 NPM1 PHGDH PRPF3 PRPF6 PRPF8 PTPN9 RAB3GAP2 RACGAP1 RAD51 RASIP1 RBBP4 RCOR1 RFC2 RFC4 RUFY3 RUVBL1 SERPINA12 SF3B3
SFPQ SH3KBP1 SNRPD3 SNRPE SRRM2 SUPT20H SYNCRIP TALDO1 TANK TBK1 TBR1 TCP1 TOP2A TRMT1 TUBA1C TUBA3E TUBA4A TUBB TUBB2A TUBB2B TUBB4B TUBB6 VIM WEE1 XPO4
YWHAG ZNF185
